increased cell wall alpha-glucan level
Schizosaccharomyces pombe, PomBase single-locus phenotype annotations

A cell phenotype observed in the vegetative growth phase of the life cycle in which the amount of alpha-D-glucan measured in the cell wall is greater than normal.

Identifier: FYPO:0001084
Synonyms: increased cell wall alpha-D-glucan level; increased cell wall alpha-glucan level during vegetative growth
Parent terms: is a increased polysaccharide level during vegetative growth
Child terms with annotated genes: increased cell wall alpha-glucan level during cellular response to calcium starvation (1)

Genes whose perturbation gives this phenotype (11):
- kin1 (MARK/PAR-1 kinase Kin1): kin1delta (deletion, Substance quantification) PMID:20624220
- css1 (inositol phosphosphingolipid phospholipase C Css1): css1-2 (amino_acid_mutation, Not assayed or wild type, microscopy) PMID:11514435
- exg2 (glucan glucosidase exg2): exg2+ (wild_type, Overexpression, Substance quantification) PMID:20852022
- ags1 (cell wall alpha-1,3-glucan synthase Ags1): ags1+ (wild_type, Overexpression, cell growth assay) PMID:10087262
- rho1 (Rho family GTPase Rho1): rho1-D121A (amino_acid_mutation, Overexpression, Substance quantification) PMID:9372443
- bgs4 (cell wall and secondary septum 1,6 branched 1,3-beta-glucan synthase catalytic subunit Bgs4): bgs4+ (wild_type, Knockdown, Substance quantification) PMID:24165938; cwg1-1 (unknown, Not assayed or wild type, Enzyme assay data) PMID:1828464
- bch1 (ChAPs family protein): bch1delta (deletion, Other) PMID:27974503
- bgs1 (primary septum and spore wall linear 1,3-beta-glucan synthase catalytic subunit Bgs1): cps1-12 (unknown, Not assayed or wild type, Enzyme assay data) PMID:9401022
- cfr1 (CHS5-like protein Cfr1): cfr1delta (deletion, Other) PMID:27974503
- pck2 (protein kinase C Pck2): pck2+ (wild_type, Overexpression, Substance quantification) PMID:10504305
- rga2 (putative Rho-type GTPase-activating protein Rga2): rga2delta (deletion, Substance quantification) PMID:18793338

Further genes annotated to more specific terms (1):
pmr1
